Organism: Homo sapiens
Source: miEAA, miRPathDB GO Biological process mature

microRNAs (9):
hsa-miR-100-5p hsa-miR-1180-3p hsa-miR-126-3p hsa-miR-144-3p hsa-miR-155-5p hsa-miR-16-5p hsa-miR-21-5p hsa-miR-223-3p hsa-miR-29a-3p

microRNA set: positive regulation of proteasomal protein catabolic process
